Organism: Homo sapiens
Source: Harmonizome dataset GeneRIF Biological Term Annotations
Set type: biological term
Association: gene-biological term associations from literature-supported statements describing functions of genes
Measurement: association by literature curation

Genes (18):
- ACTA1 (actin alpha 1, skeletal muscle)
- FHL1 (four and a half LIM domains 1)
- FHOD3 (formin homology 2 domain containing 3)
- GSK3B (glycogen synthase kinase 3 beta)
- MMP2 (matrix metallopeptidase 2)
- MYBPC3 (myosin binding protein C3)
- MYL2 (myosin light chain 2)
- MYOM1 (myomesin 1)
- MYPN (myopalladin)
- NEB (nebulin)
- OBSCN (obscurin, cytoskeletal calmodulin and titin-interacting RhoGEF)
- PTK2 (protein tyrosine kinase 2)
- RHOQ (ras homolog family member Q)
- SYNM (synemin)
- TCAP (titin-cap)
- TNNI3 (troponin I3, cardiac type)
- TRIM63 (tripartite motif containing 63)
- TTN (titin)

Gene list: sarcomere
The repeating unit of a myofibril in a muscle cell, composed of an array of overlapping thick and thin filaments between two adjacent Z discs. (Gene Ontology, GO_0030017)
